# response to oleic acid

Organism: Homo sapiens
Source: miEAA, miRPathDB GO Biological process mature

microRNAs (1):
- hsa-miR-191-5p
